Phenotype: thin hair follicle inner root sheath
Species: Mus musculus
Database: Mouse Genome Informatics, Mammalian Phenotype annotations of single-gene genotypes
Description: reduced thickness of the multilayered tube composed of terminally differentiated hair follicle keratinocytes that is surrounded by the outer root sheath
Identifier: MP:0010693
Parent terms: is a abnormal hair follicle inner root sheath morphology

Genes whose perturbation gives this phenotype (1):
- Sgk3 (serum/glucocorticoid regulated kinase 3): Sgk3<ypc>/Sgk3<ypc> PMID:15871460
